Transcription factor: KCMF1 (potassium channel modulatory factor 1)
Species: Homo sapiens
Database: ChEA3 tissue library, skin
Content: genes co-expressed with the factor in samples of this tissue

Co-expressed genes (300):
TCEA1, EPB41L4B, LNX2, CLDN12, CDC50B, CEBPG, ESRP1, DUSP5, RAD23B, JAG1, PTP4A1, MAPK6, SYT7, MEX3C, STK24, MAL2, ERMP1, FZD6, UPP1, XPOT, OXSR1, VEGFA, GCLC, PAWR, CMIP,
PCDHAC2, CDS1, XPR1, TMEM61, RAB10, MARK1, B3GNT2, SMCO2, ERRFI1, CORO2A, PIP4K2C, GFPT1, SPINT2, C22orf23, ERN1, F11R, BAIAP2L1, G3BP2, RAD51AP2, STT3B, RP5-862P8.2, NRAS, AREG, SEL1L3, ZNF185,
TMED2, CRKL, MAP7, USP43, CCNI, LAMB3, ITGA3, GALNT3, CMTM4, MBOAT2, FOXA2, EVPLL, CTBP2, STK26, IER3, HSPA5, FLNB, NDRG1, TSPAN13, ZNF217, MAP2K1, PLS1, SMIM13, DLG1, RNF6,
MAP1LC3B, ERICH2, AP1AR, UBAP1, UNC5B, RNF128, SLAIN2, CAMSAP2, RAB6A, TAS2R6P, PTPN12, AMMECR1, HK2, CERS6, KLF5, YWHAG, NFE2L1, CD2AP, NUS1, KIF5B, PITPNM3, DSG2, HYOU1, YES1, TMED7-TICAM2,
LRP11, PRKAB2, GTPBP2, CMTM8, CSDE1, HOMER1, PPP1R14C, TRIB3, PROSER2, NCKAP1, COL4A6, ODC1, TM9SF3, TPD52, GCC1, ZXDB, CNOT11, CNOT6, ZNF204P, SRPK1, ANXA3, PKP4, ASAP2, OSBP, CMAS,
PPM1B, GPBP1L1, MICAL2, FUT3, PKP2, RASSF6, CANX, PHEX, SLC38A2, SCYL2, RNF145, MTNR1A, RRAS2, GRPEL2, KCNQ1, YTHDC1, UBP1, B3GNT5, SINHCAF, TBL1Y, TDRP, HACD2, EPCAM, RNF11, CDH1,
TGIF1, SLC22A15, OR7E22P, RBM27, GSK3B, PAX9, CLINT1, SGPP1, HOOK1, KLF7, CDCP1, GOLPH3, CTD-2649C14.1, SLC38A1, SLC7A1, ABCC1, LSM14A, EPHA2, TPBG, USP12, ARHGEF35, TMOD3, MKNK2, MARCHF5, TNFRSF10B,
TSLP, PRKCI, CCNJ, PPP4R4, CLCN4, MAN2A1, YTHDF1, GRB10, CLDN7, HESX1, JADE3, EYA2, DDIT4, PPP4R3A, NUDT4, RP11-113K21.3, OSGIN2, LURAP1L, MAP3K9, KLHL2, SERP1, ARFGEF3, RCOR1, USP25, SMURF1,
HBEGF, TMEM123, NAP1L2, PAQR3, JPH1, AK4, KCNK1, PPP2CA, RPL22, CCNK, MISP, XK, TAF4, PTPN11, SLC7A5, ITGA6, FEM1B, AARS1, YAP1, PCK2, PAK1, STK39, ATP1B1, PTPRK, NAA50,
GPT2, CPD, TPT1, LRRC8A, RIOK3, CLGN, RP11-434D2.11, ADSS2, VAV2, LPAR3, ACBD3, CRYBB3, ADAM17, ASNS, KIF21A, TP63, AJUBA, AC013268.3, CLDND1, RYBP, SLC33A1, RAB14, LAMC2, CDH3, MET,
SPIRE1, MICALL1, ATP2C1, E2F7, HMGN1, PLEKHF2, CAPRIN2, RNF144B, CTAGE3P, CSNK2A1, MYRFL, CPOX, RAG1, PPP2CB, PPP2R2A, UNC5CL, CUL3, NKX2-8, UBE2H, FUBP3, NIBAN1, SMG7, NLRP3P1, YWHAZ, LYPLA1,
EMB, KBTBD8, FBXO2, RP11-562I5.1, P2RY1, UXS1, SPOPL, ZBTB6, MID1IP1, SLC3A2, IQGAP1, PLAAT1, BMAL2, WASL, SIAH1, KHNYN, CASK, HSPA9, RBM17, CTD-2331H12.5, TGFA, SPINT1, MSL2, VILL, MCMBP
